Organism: Homo sapiens
Source: Enrichr library GWAS Catalog 2025
Set type: genes mapped to variants associated with a trait
Resource: https://www.ebi.ac.uk/gwas

Genes (13):
- ASB3 (ankyrin repeat and SOCS box containing 3)
- BMP7 (bone morphogenetic protein 7)
- EEA1 (early endosome antigen 1)
- ERLEC1 (endoplasmic reticulum lectin 1)
- FZD8 (frizzled class receptor 8)
- GPR75 (G protein-coupled receptor 75)
- NEDD9 (neural precursor cell expressed, developmentally down-regulated 9)
- PLEKHG7 (pleckstrin homology and RhoGEF domain containing G7)
- PRDM11 (PR/SET domain 11)
- SPRY1 (sprouty RTK signaling antagonist 1)
- SYT13 (synaptotagmin 13)
- TSPAN18 (tetraspanin 18)
- WSCD1 (WSC domain sialate O sulfotransferase 1)

Gene list: DIASTOLIC BP X SMOKING STATUS (CURRENT VS NON-CURRENT) INTERACTION (1DF TEST)
